Arginine: Glycine Amidinotransferase Deficiency (AGAT Deficiency)
Mus musculus, PathWhiz, Enrichment Map gene sets

Identifier: PW000084
Note: members projected from human orthologs

Genes (20):
- Aldh4a1 (aldehyde dehydrogenase 4 family, member A1)
- Arg1 (arginase, liver)
- Asl (argininosuccinate lyase)
- Ass1 (argininosuccinate synthetase 1)
- Ckb (creatine kinase, brain)
- Cps1 (carbamoyl-phosphate synthetase 1)
- Dao (D-amino acid oxidase)
- Eprs1 (glutamyl-prolyl-tRNA synthetase 1)
- Gamt (guanidinoacetate methyltransferase)
- Gatm (glycine amidinotransferase (L-arginine:glycine amidinotransferase))
- Glud1 (glutamate dehydrogenase 1)
- Got1 (glutamic-oxaloacetic transaminase 1, soluble)
- Nos1 (nitric oxide synthase 1, neuronal)
- Oat (ornithine aminotransferase)
- Otc (ornithine transcarbamylase)
- P4ha3 (procollagen-proline, 2-oxoglutarate 4-dioxygenase (proline 4-hydroxylase), alpha polypeptide III)
- Prodh (proline dehydrogenase)
- Pycr2 (pyrroline-5-carboxylate reductase family, member 2)
- Rars2 (arginyl-tRNA synthetase 2, mitochondrial)
- Slc25a15 (solute carrier family 25 (mitochondrial carrier ornithine transporter), member 15)
